Organism: Mus musculus
Source: miEAA, miRTarBase mature

microRNAs (1):
mmu-miR-9-5p

microRNA set: Actr1a
